Organism: Homo sapiens
Source: Harmonizome dataset HMDB Metabolites of Enzymes
Set type: metabolite
Association: protein-metabolite associations by manual literature curation
Measurement: association by literature curation

Genes (34):
CPT1B, LPL, MGLL, APOA4, LIPC, PLB1, APOA5, CD36, MTTP, PNPLA4, LIPA, DGAT2, PNLIPRP1, LIPG, MOGAT3, CPT1A, APOE, LIPE, CEL, APOB, PNLIPRP2, MOGAT1, P4HB, PNLIP, APOC3,
SLC27A1, LIPF, CES1, APOA1, MOGAT2, CETP, DGAT1, PNPLA3, CPT2

Gene list: TG(20:4(5Z,8Z,11Z,14Z)/14:1(9Z)/18:4(6Z,9Z,12Z,15Z))
Link: http://www.hmdb.ca/metabolites/HMDB54094
